# PMC8519939-41525 2021 248 MOESM5 ESM.xlsx-KRAS DF V1 UP-Ensemble Gene ID

Organism: Homo sapiens
Source: Enrichr library Rummagene signatures
Set type: gene sets mined from supplementary tables of open-access papers
Resource: https://rummagene.com/

Labelled up (199):
DNASE1L1, PLPP2, AKR1C1, COL6A3, FLRT3, PLAT, UBE2W, ANKRD46, TSPAN5, ACADVL, NRP1, AKR1C2, SCAND1, MAP3K6, PRSS3P2, G6PD, TLR2, BMPR2, E2F8, ARHGEF3, DSN1, CAT, INPP4B, ALDH1A3, ASPH,
BMP6, NAT2, RPS6KA5, HCLS1, GNG11, IL13RA2, ADAM8, SCG5, CCNT2, STEAP1, PROCR, LRP8, SMARCD3, GNE, PELI1, IFI27, CUTC, KIN, IFI27L2, ETNK1, PLCH2, CXCL5, GLMN, ANTKMT, GFPT2,
IRF9, SLC22A4, LOXL2, VCAN, SERPINB1, SMTN, SRPX, GLRX, FAR2, HS3ST3A1, CDKN2A, CDA, GSTT2B, DPYD, MED24, GCH1, IFIT1, ZNF654, STX4, VEGFC, CXCL3, RRAD, AKR1C4, GATA6, SLC2A10,
AKT3, CCNG2, MMP1, HSD17B2, CRYZ, ALDH7A1, NAT1, LGALS3BP, SLC26A2, RIDA, FADS2, IFI35, BEX4, CHRNA5, PTPRG, CXCL1, DLGAP4, GSTT2, CSF3, SPRY2, BCL2L1, SMARCA1, CLDN5, IFI44, KIF3A,
BCL3, FAM168A, SPAG4, ALDOC, SRGN, IL33R, TMEM160, PRSS3, GREM1, STK4, SEC24D, INHBA, CXCL6, CCDC85B, PLAU, LTBP3, ADGRE5, CORO1A, MVP, PRSS2, ETFB, PID1, SUGCT, TM4SF1, TBC1D8,
RGS17, ZMYND8, TIMP4, AKR1C3, SLC4A7, ISG20, MTAP, OPLAH, BCL6, HSPA2, SAP30, JAK2, RETSAT, EHBP1L1, PDPN, CPVL, STN1, TFPI2, CTNNBL1, CUX2, RAC2, SERPINE1, PITPNC1, EMP3, IFIT1B,
PDLIM2, ABHD10, IFI44L, REXO5, STEAP1B, CBR4, QPRT, GALNT6, GLS2, TMEM158, PPM1D, ADGRE2, DDB2, CAPRIN2, RASIP1, TUBG2, CALHM2, MPI, PLIN3, CBLC, AKAP12, RGS2, CDKN2B, KHDRBS3, IFITM3,
TMEM135, FUT8, DLGAP5, BMP2, DPYSL2, FKBP1B, AURKB, ATP9A, IFITM1, CCL20, PRSS1, CXCL2, IFI27L1, BBS9, BORA, ELK3, CLPB, SMYD3, TRPC1, DKK1, INPP5F, ANPEP, ING2, PXDN

Study: PMC8519939
